# H3 histone acetyltransferase complex

Organism: Aspergillus nidulans FGSC A4
Source: Gene Ontology annotations
Aspect: cellular component
Evidence codes: IEA electronic annotation

A multisubunit complex that catalyzes the acetylation of histone H3.

Genes annotated directly (2):
- ANIA_05640 (protein nmy1): part of, IEA
- asf1 (protein asf1): part of, IEA

Further genes annotated to more specific terms (1):
- ANIA_06675 (putative PHD finger domain protein)

Identifier: GO:0070775
Synonyms: H3 HAT complex
Parent terms: is a histone acetyltransferase complex
Child terms with annotated genes: NuA3 histone acetyltransferase complex (2)
